Abnormality of the brachial nerve plexus
Homo sapiens, Human Phenotype Ontology gene annotations

Any abnormality of the brachial nerve plexus.

Identifier: HP:0045052
Parent terms: is a Abnormality of somatic nerve plexus
Child terms with annotated genes: Brachial plexus neuropathy (2)

Genes with this phenotype in their diseases (1):
- PLOD1 (procollagen-lysine,2-oxoglutarate 5-dioxygenase 1): Kyphoscoliotic Ehlers-Danlos syndrome due to lysyl hydroxylase 1 deficiency (ORPHA:1900, very rare)

Further genes annotated to more specific terms (2):
- DYSF (dysferlin)
- SEPTIN9 (septin 9)
